# SOX12 (SRY-box transcription factor 12)

Organism: Homo sapiens
Source: ChEA3 tissue library, all tissues
Content: genes co-expressed with the factor in samples of this tissue

Co-expressed genes (300):
PTMS, LYPD1, PTOV1, NLGN2, PIK3R2, FAM171A2, MTA1, CTXN1, SMARCA4, MARCKSL1, PCGF2, ZBTB12, CAMSAP3, DPYSL4, GRIK4, B4GALNT4, SBK1, RCOR2, DBNDD1, CBX2, NT5DC2, ZFTA, KHSRP, CSNK1E, ZMYM3,
FBXL19, IGF2BP2, CBX1, RAC3, HNRNPA0, ZNF48, OBSL1, MEX3A, SMARCD1, MLLT1, ZNF219, CECR2, RPL36AP39, PPDPF, GNAS, PRR36, UBE2S, ADGRL1, CENPV, RNF187, NPM1P38, VANGL2, ILF3, MDK, TNPO2,
PRR12, CNIH2, TCF3, ZNF618, AC004019.10, ZNF428, SPINDOC, PRRC2B, FBRSL1, ENKD1, RP11-328L11.1, FAAP20, PELP1, DBN1, BRSK2, B4GALT2, BTBD2, ANKRD11, ATN1, MAGEF1, MAZ, RAB11FIP3, MAP6, SF3A2, KHDRBS1,
CARHSP1, TXNL4A, UBQLN4, CTB-50L17.10, SEZ6L2, PODXL2, RND2, GPSM1, NKAIN1, NME4, CDT1, DYNLL2, EMC10, METRN, FKBP10, H1-10, RPS15AP38, TMEM132A, LLGL1, LSM14B, PATZ1, GPC2, TTYH3, FGD1, KIF5C,
NSD2, ARHGAP33, MEGF8, SSBP3, ZNF768, MEIS3, EHMT2, DPYSL3, NACC1, C8orf82, GLI3, H2AX, KLHL17, PTPRS, MARK4, PLPPR3, SREBF2, ERF, TRIM28, SMO, FSCN1, SYT5, MAP1B, HCFC1, TSR3,
MIDN, NINL, GNRH1, RP11-83J16.3, MYH10, SAPCD2, TMEM129, ELAVL3, PLCG1, ZNF423, SETD1A, CACNG7, BCL9, IGDCC3, TRIM24, NIPSNAP1, TCEAL4, FIMP1, IGFBP2, SALL2, FGFR1, FNDC10, TONSL, COX20P2, SIX5,
KDELR1, MAGED4B, PTDSS2, CHERP, GPR153, TEAD2, SSRP1, EFS, ARVCF, ANO8, LMNB2, LSS, U2AF2, PRRC2A, HMGB1P4, TUBA1A, TBC1D16, RTF1, FOXP4, SAMD1, EPN1, GNB1, CHD4, ZNF358, STRN4,
FUS, IGF2BP1, RPL17P25, HS6ST1, RBM10, POFUT2, CARM1, APC2, CHTF18, AGAP1, WIZ, FADS2, CBARP, UBA1, GLIS2, DPYSL5, FOXRED2, UBE2O, BAG6, RPL13, RPL37A, DTX3, SOX3, PTK6, POU3F3,
ENTREP3, LRFN4, GDF11, YWHAE, DOT1L, ADRA2C, ZCCHC3, MZT2B, MTCL2, LHX2, KIAA1549, ATXN2L, UBE2M, ELFN1, CELSR3, FZD2, KBTBD11-OT1, ISYNA1, CEP250, TCF7L1, BASP1, POM121C, PLCXD1, SCAF1, NAT14,
MMP15, CELSR2, ANKRD13B, PHF21B, MEX3D, TCAF1, CACNG4, SYNGAP1, HNRNPA3, MPND, GSK3A, ADAMTS7, CFDP1, PTBP1, DIRAS1, RPS15, RPSAP24, AP3D1, ZMYND19, ZIC1, REPIN1, EPHB4, DUSP9, SHROOM2, JMJD8,
CENPB, RBM15B, GSE1, STMN3, MBD3, CERS1, TENM4, PGP, ZNF205, SDC3, DVL2, NELFB, RP11-94D20.1, ZNF629, RPS15AP11, TSPAN18, SLC25A10, DLGAP4, PRKCSH, CCDC106, PPP1R14B, REEP2, CNTFR, E2F1, HES4,
NR2F6, MTCO2P2, FOXM1, PYCR1, SEMA4C, DHX33, CAD, FGF19, DGCR8, HNRNPD, IGSF3, UBFD1, RPS2, NCAM1, GPT2, INPP5E, NKAIN4, FAM171A1, HDGF, GPRIN1, CACNA1H, MAP2K2, CDH24, LINGO1, ACBD6
